C4-dicarboxylate transport
Canis lupus familiaris, Gene Ontology annotations

The directed movement of a C4-dicarboxylate into, out of or within a cell, or between cells, by means of some agent such as a transporter or pore. A C4-dicarboxylate is the anion of a dicarboxylic acid that contains four carbon atoms.

Identifier: GO:0015740
Parent terms: is a dicarboxylic acid transport
Child terms with annotated genes: oxaloacetate transport (3); fumarate transport (2); malate transport (3); succinate transport (4); aspartate transmembrane transport (17)
Aspect: biological process
Evidence codes: IEA electronic annotation; ISS sequence or structural similarity

Genes annotated directly (1):
- UCP2 (uncoupling protein 2): involved in, IEA; ISS

Further genes annotated to more specific terms (21):
SLC1A1 SLC1A6 LRRC8A SLC13A3 SLC13A5 SLC1A2 SLC13A2 SLC1A5 LRRC8D LRRC8E A0A8I3NC10 SLC25A11 SLC3A1 SLC25A12 SLC1A4 SLC1A7 SLC25A10 SLC25A13 SLC25A18 SLC1A3 SLC25A22
